Organism: Rattus norvegicus
Source: Gene Ontology annotations
Aspect: biological process
Evidence codes: IDA direct assay; ISO sequence orthology

Genes annotated directly (2):
- Rab7a (RAB7A, member RAS oncogene family): involved in, ISO
- Snx5 (sorting nexin 5): involved in, IDA PMID:16487940

GO term: epidermal growth factor catabolic process
The chemical reactions and pathways resulting in the breakdown of epidermal growth factor (EGF), following internalization of the receptor-bound ligand into the signal-receiving cell. Full breakdown of epidermal growth factor results in a ligand that is unable to bind and activate its receptor.
Identifier: GO:0007174
Synonyms: EGF breakdown; EGF catabolism; epidermal growth factor breakdown; epidermal growth factor catabolism
Parent terms: is a protein catabolic process; is a negative regulation of epidermal growth factor receptor signaling pathway
